microRNA set: AGPAT1
Species: Homo sapiens
Database: miEAA, miRTarBase mature

microRNAs (7):
hsa-miR-7-5p, hsa-miR-7110-3p, hsa-miR-130b-5p, hsa-miR-6873-3p, hsa-miR-6817-3p, hsa-miR-193b-3p, hsa-miR-4753-3p
